# HT

Organism: Homo sapiens
Source: Harmonizome dataset GDSC Cell Line Gene Expression Profiles
Set type: cell line
Association: gene-cell line associations by differential expression of gene across cell lines
Measurement: gene expression by microarray

disease: diffuse mixed lymphoma; B lymphoblast (Cell Line Ontology, CLO_0004265)

High expression (304):
TSLIG3A, PLIN1, METAP2, GFOD2, GTF2E2, RASGRP3, DEPDC5, CD180, BPTF, ZNF589, ZNF318, CEP164, NFATC1, HINFP, MCUB, CHUK, VAMP1, SMARCB1, ELL3, INTS6, VNN2, SIRT1, BFSP2, BICRAL, KIF20B,
ELP6, MAST2, ZPR1, WDR76, RUBCN, TINF2, CXCR5, NDC1, HDAC1, IL10RA, SNN, CDC73, LRRK1, RALGPS2, DLGAP1, RNF19B, C2CD2L, PPP6R1, CSK, TERF2IP, USP12, CRLF3, WAPL, PPM1A, PPP2R1B,
TLK2, YTHDC2, MAP4K1, ACADM, HMMR, FAABTP, MARCHF8, CENPC, ZNF430, SPIB, UBE2G1, ARID4A, GCNT2, RAPGEF5, GH1, PPP2R3B, PAFAH1B2, DCK, RBBP5, CCDC69, XPO1, GNB3, ZNF257, DDX6, DEPDC1,
BCL6, HLA-DOB, UBE2B, TBXT, MYBL1, ACTL8, POU2F1, VPS11, MTA2, CENPM, CNTRL, SUZ12P1, PCSK7, FAM53B, CCDC6, NUP98, PTPRT, FLJ21369, MBD2, CHORDC1, CNR2, POU2F2, ABHD3, RGS13, NLK,
VPREB3, IFI30, ZNF395, EGLN1, KCNN3, EPS15, IGKC, HECA, STAT5B, NCOA3, PLEKHF2, SMNDC1, MAPRE2, CD79A, MEF2B, KCNK12, INPP5B, MRPS31, MST1L, ST3GAL2, SPSB1, CCNG2, SIPA1L3, GRB2, MAST3,
GNG13, VEZT, SERPINB9, HDAC3, CRHBP, PPP4R3A, LRCH3, TOP1, DNMT1, TFAM, PRPSAP2, CDV3, KDM4B, RBM6, RNF8, CD37, GNG7, CSNK2A2, ATP6V0A2, STK17B, CYP39A1, MAG, BCL2L11, CLEC7A, SWAP70,
GGA2, NEIL1, DNA2, NAPG, PHF7, BTAF1, TRANK1, RECQL5, MTMR12, WEE1, CDSN, ATXN7, ADORA2A, TRAPPC4, CAMP, USP34, SEC24C, FAM53C, EIF4ENIF1, APAF1, SLC10A3, SIPA1, SNX1, DNAJC9, PTTG3P,
MICU1, ARHGAP17, TRAPPC8, KLK3, DOK3, BCL7B, ICOSLG, ZNF669, CEP97, GCHFR, PTPRC, N4BP3, SHCBP1, ZFC3H1, ZNF701, CTDNEP1, CKS2, UBE4A, CTSS, POLR2A, CDK12, SPI1, MKLN1, RBM38, PRKCE,
GOLGA8A, XPNPEP1, ATM, DDX21, UIMC1, MED26, NSD3, DDI2, RAD17, FLCN, GNGT2, FAM117A, CDCA8, PLCG2, STIL, OSBPL3, PNOC, GPN3, DNAJC7, MBD4, MRPL16, IGHD, TOB2, PHLPP1, ANKZF1,
LY86, GINS3, DAPP1, RMND5A, TP53BP1, POU2AF1, HSD17B7, PLK4, PGF, STX5, RPA1, PPP3CB, CD27, PVALB, PKNOX1, LSM6, TSPYL2, BTG2, UBE3A, NCF4, CYP51A1, NDRG4, KMT2A, PRORP, MFHAS1,
WDR19, CD1C, GNRH1, LTB, PEX3, TERF2, KIAA0040, CEP104, CYRIB, POLD4, ARHGAP19, RHOBTB2, KANK1, TAOK1, SS18, PBK, CCDC28A, POLH, CLCN6, RFTN1, BANP, E2F1, TG, FCHSD2, PLK1,
VCPIP1, FGD2, BIRC3, ZBTB14, ACAP2, THOC7, ZNF106, ATP5MG, TOR3A, STAT5A, PDE6D, SLC15A3, ITPKB, RND1, DBF4B, RASSF2, CDK14, CEP43, FGD6, CD33, PRKCD, MRPS27, RAB14, IKZF3, CBX5,
STAP1, CD52, SREBF2, CDC20

Low expression (231):
PCCA, KIDINS220, CD58, CRIPT, UXS1, TBC1D8, PDE8A, GNA12, UCK2, RRAGB, MYO1B, FZD6, B4GALT5, EHBP1, TMC7, MACF1, PTPN14, MOGS, CLCA2, SPATA6, TTLL1, EXT2, PLAUR, SMPDL3A, FCER1A,
SRPK2, MSI1, BCR, ARHGAP32, TMED10, PDE4DIP, DRC4, CREB3L2, HPCAL1, PDIA6, PRAME, TXNDC5, HS1BP3, GADD45A, MMP10, AKR1B10, KLF7, PDIA5, IL15, CASK, LRP12, STOML1, DCTD, ENTPD6, UGDH,
FTSJ1, PROCR, OPA1, EI24, DYRK2, EEF1AKMT3, PIGF, GPHN, CEMIP2, SLC11A2, RPA4, HSPA12A, PARVA, MOB3B, KIF1B, FNDC3B, MCFD2, S100A6, PHLDB1, UGT2B15, PTH1R, IL1RAP, ARAP2, ST6GALNAC5, AAK1,
ASTN1, STK3, HIPK2, LAPTM4A, ARL2, GABARAPL1, ATF3, SLC20A1, TNFRSF21, TBL2, DGCR2, MEIS1, MARCHF3, FCN2, RYK, MRPL19, TIMP1, RNASEH1, SOCS5, PC, JADE3, CD151, VCL, CUZD1, NCK2,
RCAN1, ANXA2P3, RAB29, MAP3K20, FKBP9, SERPINH1, MDH1, PGAP3, PKP4, PHYH, NID1, DGUOK, TCEAL1, STARD5, IGF2, TBC1D4, QSOX1, KMT2D, AFF1, TMEM45A, PLXND1, CYFIP1, TRIO, CLOCK, REM1,
MYLK, SMAD1, SOCS6, IFIT3, MAP3K6, SH3BP5, NMT2, RUSC2, CYP3A5, RND3, MREG, MAP2K6, SDF2, MXRA7, PPFIBP1, SEPTIN8, RIPOR1, MGST3, SLC2A4RG, EREG, TST, PLXNA1, STK38L, CAPN2, CPOX,
RETSAT, SLC6A8, RAB1A, TGFB1I1, ACTA1, OTUB2, ZNF223, PSG9, NAB1, STT3A, EPHA2, TP53BP2, LEPROTL1, GPX3, SLC9A5, HCG4B, GIPC1, DSTN, CTSB, HLF, AOX1, CRTC3, ZNF133, PORCN, THAP10,
ADGRA3, LITAF, SQOR, LRPAP1, ADCY6, XYLT2, CYP3A7, CPA2, ITGA6, BGN, TIAM2, SLC26A2, TSPAN2, TXNRD3, ALDH3A2, EDA, HADHB, THBD, FAM13A, SOWAHC, CDK5R1, CHPT1, MTMR11, FZD1, PRODH,
ALDH8A1, LAMB1, TRPC1, REXO2, TIA1, MAGEA8, SLC7A4, DST, CALU, RAG2, FERMT2, FARS2, SLCO1A2, TMEFF1, HPCAL4, CNNM1, NOTCH2, STARD13, FRMD4B, IL11, CDC14B, PLPP1, APP, CD59, RCN1,
MPZL1, HEBP1, MOCOS, ROBO3, STRN, CPM
